GOBP_RELAXATION_OF_VASCULAR_ASSOCIATED_SMOOTH_MUSCLE
Mus musculus, MSigDB 2026.2.Mm, GO biological process

relaxation of vascular associated smooth muscle

Exact source: GO:0060087

Members (9):
- Prkg1 (protein kinase, cGMP-dependent, type I)
- Kcnma1 (potassium large conductance calcium-activated channel, subfamily M, alpha member 1)
- Ins1 (insulin I)
- Gucy1a1 (guanylate cyclase 1, soluble, alpha 1)
- Sod1 (superoxide dismutase 1, soluble)
- Rgs2 (regulator of G-protein signaling 2)
- Adora2b (adenosine A2b receptor)
- Ins2 (insulin II)
- Irag1 (inositol 1,4,5-triphosphate receptor associated 1)
